Organism: Caenorhabditis elegans
Source: Gene Ontology annotations (part 2 of 4)
Aspect: molecular function
Further genes annotated only to more specific terms: 986
Evidence codes: IPI physical interaction; ISS sequence or structural similarity

Genes annotated directly, continued:
- F44A2.5: enables, IPI with mxt-1 PMID:14704431; IPI with mxt-1 PMID:19123269
- pgl-1: enables, IPI with ife-1 PMID:11641215; IPI with ife-1 PMID:14704431; IPI with nmad-1 PMID:31283754
- fbxa-196: enables, IPI with gei-4 PMID:14704431; IPI with skr-1 PMID:19123269; IPI with gei-4 PMID:19123269
- amph-1: enables, IPI with rab-10 PMID:26393361; IPI with clip-1 PMID:26506308; IPI with anc-1 PMID:26506308
- lin-54: enables, IPI with lin-37 PMID:17075059
- Y50D4A.4: enables, IPI with sorb-1 PMID:19447967
- pry-1 (Axin-like protein pry-1): enables, IPI with bar-1 PMID:12023307; IPI with apr-1 PMID:12023307; IPI with mig-5 PMID:12023307; IPI with gsk-3 PMID:12023307; 5 more
- mex-3: enables, IPI with ifet-1 PMID:24131629; IPI with oma-1 PMID:25261697
- unc-130: enables, IPI with unc-37 PMID:19123269; IPI with pop-1 PMID:19123269; IPI with unc-37 PMID:23791784; IPI with pop-1 PMID:23791784
- ccdc-47: enables, IPI with sgt-1 PMID:14704431; IPI with sgt-1 PMID:19123269
- Y105C5A.1: enables, IPI with mel-26 PMID:14704431; IPI with mel-26 PMID:19123269; IPI with mel-26 PMID:23918937
- xrn-2 (5'-3' exoribonuclease 2 homolog): enables, IPI with paxt-1 PMID:26779609
- pas-7: enables, IPI with pas-1 PMID:11559592; IPI with pas-6 PMID:11559592; IPI with pas-1 PMID:19123269
- R02D5.1: enables, IPI with lit-1 PMID:14704431; IPI with lit-1 PMID:19123269; IPI with lit-1 PMID:26780296
- mrt-2: enables, IPI with hus-1 PMID:11778048; IPI with pcn-1 PMID:11778048; IPI with hus-1 PMID:14704431; IPI with pcn-1 PMID:14704431; 1 more
- tsp-21: enables, IPI with tsp-14, tsp-12 PMID:25978409
- glo-2: enables, IPI with blos-1 PMID:22916203; IPI with blos-4 PMID:22916203
- wrm-1: enables, IPI with pop-1 PMID:10380924; IPI with lit-1 PMID:10380924; IPI with lit-1 PMID:11560894; IPI with nhr-25 PMID:16890160; 1 more
- icd-1 (Transcription factor BTF3 homolog): enables, IPI with icd-2 PMID:14704431; IPI with icd-2 PMID:19123269
- sec-16A.1 (Protein transport protein sec-16A.1): enables, IPI with tfg-1 PMID:21478858
- rgs-7: enables, IPI with dsh-1 PMID:26780296
- F53F10.1: enables, IPI with mig-5 PMID:21110867
- lelo-1: enables, IPI with pfkb-1.1 PMID:19123269
- rab-19: enables, IPI with tbc-8 PMID:22654674
- mbk-1: enables, IPI with gei-18 PMID:19447967
- cgh-1: enables, IPI with edc-3 PMID:12445390; IPI with edc-3 PMID:14704431; IPI with edc-3 PMID:19123269; IPI with nhl-2 PMID:19269369; 1 more
- nfm-1: enables, IPI with mel-26 PMID:26780296
- ced-9 (Apoptosis regulator ced-9): enables, IPI with ced-4 PMID:10101135; IPI with mac-1 PMID:10101135; IPI with egl-1 PMID:10846174; IPI with ced-4 (occurs in perinuclear region of cytoplasm) PMID:10846174; 18 more
- lsy-22: enables, IPI with unc-37 PMID:19123269; IPI with unc-37 PMID:20431118; IPI with lsy-22 PMID:20431118
- ZK1055.7: enables, IPI with lit-1 PMID:14704431; IPI with lit-1 PMID:19123269
- abu-10: enables, IPI with crmb-1 PMID:14704431; IPI with K08E7.5 PMID:14704431; IPI with crmb-1 PMID:19123269; IPI with K08E7.5 PMID:19123269
- gsk-3: enables, IPI with pry-1 PMID:12023307; IPI with pry-1 PMID:17601533; IPI with axl-1 PMID:17601533; IPI with axl-1 PMID:19123269; 2 more
- meg-4: enables, IPI with atz-1 PMID:12445390; IPI with klc-1 PMID:12445390; IPI with ikb-1 PMID:14704431; IPI with ikb-1 PMID:19123269; 5 more
- ceh-14: enables, IPI with UniProtKB:P70060 PMID:10993673; IPI with ldb-1 PMID:10993673; IPI with lim-7 PMID:19123269; IPI with lim-7 PMID:23791784; 1 more
- gsp-1: enables, IPI with knl-1 PMID:22331849; IPI with lab-1 PMID:22927794
- tyr-1: enables, IPI with par-2 PMID:26780296
- dhps-1: enables, IPI with iff-1 PMID:14704431; IPI with iff-1 PMID:19123269
- pct-1: enables, IPI with cyy-1 PMID:20510931
- vps-52 (Vacuolar protein sorting-associated protein 52 homolog): enables, IPI with vps-51 PMID:14704431; IPI with vps-51 PMID:19123269; IPI with cutl-19 PMID:21613545; IPI with vps-51 PMID:21613545; 2 more
- cyb-1: enables, IPI with puf-3 PMID:12445390; IPI with zyg-11 PMID:27810909
- Y52E8A.2: enables, IPI with T14G8.2 PMID:19123269
- lap-1 (Leucine aminopeptidase 1): enables, IPI with lbp-6 PMID:14992718
- csn-2 (COP9 signalosome complex subunit 2): enables, IPI with csn-1 PMID:12781129; IPI with csn-4 PMID:12781129; IPI with csn-1 PMID:14704431
- rbg-2: enables, ISS
- rpm-1: enables, IPI with UniProtKB:Q3SWS8 PMID:22357847
- ftt-2: enables, IPI with let-756 (occurs in nucleus) PMID:16672054; IPI with sir-2.1 PMID:16777605; IPI with sir-2.1 PMID:16860373; IPI with daf-16 PMID:21531333; 1 more
- C40A11.7: enables, IPI with atn-1 PMID:14704431; IPI with atn-1 PMID:19123269
- fzy-1 (WD repeat-containing protein fzy-1): enables, IPI with ify-1, mdf-2 PMID:12498686
- nmad-1: enables, IPI with F37C4.5 PMID:31283754; IPI with his-24 PMID:31283754; IPI with mtss-1 PMID:31283754; IPI with C18B2.3 PMID:31283754; 5 more
- F47G4.5: enables, IPI with mei-1 PMID:10809666; IPI with mei-1 PMID:19123269
- unc-10: enables, IPI with elks-1 PMID:15976086
- sup-26 (RRM domain-containing protein): enables, IPI with pab-1 PMID:20921392
- tmem-132: enables, IPI with gex-3 PMID:33726789
- ubc-18: enables, IPI with wwp-1 PMID:19123269; IPI with wwp-1 PMID:19553937
- edg-1: enables, IPI with ssp-31 PMID:19123269
- F09E5.7: enables, IPI with dsh-1 PMID:21110867
- ttx-1: enables, IPI with sorb-1 PMID:19447967
- let-418: enables, IPI with mep-1 PMID:12507426
- kin-10: enables, IPI with kin-3 PMID:11731503; IPI with lov-1 PMID:16481400; IPI with let-756 (occurs in nuclear speck; occurs in nucleolus) PMID:16672054; IPI with kin-3 PMID:19123269
- hsb-1: enables, IPI with ddl-1 PMID:14704431; IPI with klp-3 PMID:14704431; IPI with ddl-1 PMID:19123269; IPI with ddl-1 PMID:22265419
- his-24: enables, IPI with hpl-1 PMID:22083954; IPI with nmad-1 PMID:31283754
- gpa-7: enables, IPI with nhr-22 PMID:18629017
- rpl-6 (Large ribosomal subunit protein eL6): enables, IPI with let-756 (occurs in nucleoplasm) PMID:16672054
- rabi-1: enables, IPI with UniProtKB:Q09485 PMID:14704431; IPI with inso-1 PMID:14704431; IPI with UniProtKB:Q09485 PMID:19123269
- dsbn-1: enables, IPI with snpn-1 PMID:22916203
- pid-1: enables, IPI with pid-3 PMID:31147388; IPI with erh-2 PMID:31147388; IPI with pid-3, tofu-6, erh-2 PMID:31216475
- knl-1: enables, IPI with hcp-4 PMID:15371340; IPI with kbp-5 PMID:15371340; IPI with kbp-3 PMID:15371340; IPI with knl-3 PMID:15371340; 9 more
- lbp-6: enables, IPI with lap-1 PMID:14992718
- rpa-2: enables, IPI with nhr-111 PMID:14704431; IPI with rpa-1 PMID:14704431; IPI with mau-8 PMID:14704431; IPI with nhr-111 PMID:19123269; 2 more
- gex-2: enables, IPI with gex-3 PMID:11877381
- sor-1: enables, IPI with sop-2 PMID:16501168; IPI with sop-2 (occurs in nuclear body) PMID:16501168
- chc-1 (putative clathrin heavy chain 1): enables, IPI with ced-6 PMID:23696751
- gopc-1: enables, IPI with ifbp-1 PMID:14704431; IPI with fubl-1 PMID:14704431; IPI with pat-12 PMID:14704431; IPI with D2063.1 PMID:14704431; 5 more
- acox-1.2: enables, IPI with acox-1.1 PMID:25775534
- K09E4.1: enables, IPI with cyn-3 PMID:19123269
- F44E2.7: enables, IPI with F13A2.4 PMID:19123269
- gtbp-1: enables, IPI with sir-2.4 PMID:24013546
- toca-1: enables, IPI with UniProtKB:P42768 PMID:19798448
- praf-3: enables, IPI with wdfy-2 PMID:14704431; IPI with wdfy-2 PMID:19123269
- mlh-1: enables, IPI with pms-2 PMID:11778048; IPI with pms-2 PMID:14704431
- ces-1: enables, IPI with unc-37 PMID:14704431; IPI with unc-37 PMID:19123269; IPI with unc-37 PMID:23791784
- unc-51: enables, IPI with unc-14 PMID:15539493; IPI with vab-8 PMID:15539493; IPI with unc-14 PMID:15563606; IPI with unc-14 PMID:19123269; 1 more
- egg-4: enables, IPI with egg-3 PMID:19879147
- aptf-2: enables, IPI with aptf-3 PMID:19123269; IPI with aptf-3 PMID:23791784
- rle-1: enables, IPI with daf-16 PMID:17276341
- epg-9: enables, IPI with atg-13 PMID:22885670
- sorb-1: enables, IPI with sli-1 PMID:10615043; IPI with pat-12 PMID:14704431; IPI with B0507.3 PMID:19447967; IPI with ceh-17 PMID:19447967; 66 more
- exc-7: enables, IPI with asd-2 PMID:14704431; IPI with asd-2 PMID:19123269
- sop-3: enables, IPI with T04C9.1 PMID:19447967; IPI with T04C9.1 PMID:23549480
- pup-2: enables, IPI with lin-28 PMID:19713957
- cyd-1: enables, IPI with cdk-4 PMID:10518501
- par-3: enables, IPI with pkc-3 PMID:9716526; IPI with par-6 PMID:9834192
- eri-5: enables, IPI with dcr-1 PMID:16439208; IPI with rrf-3 PMID:22179787; IPI with dcr-1 PMID:22179787; IPI with drh-3 PMID:22179787
- scpl-1: enables, IPI with cpna-1 PMID:23283987
- goa-1 (Guanine nucleotide-binding protein G(o) subunit alpha): enables, IPI with ric-8 PMID:15479639; IPI with ric-8 PMID:16162648; IPI with lin-36 PMID:18629017; IPI with ags-3 PMID:18629017; 4 more
- cye-1: enables, IPI with cdk-2 PMID:22102824
- zyg-9: enables, IPI with tac-1 (occurs in centrosome) PMID:12956950; IPI with tac-1 (occurs in centrosome) PMID:12956951; IPI with tac-1 (occurs in centrosome) PMID:12956952; IPI with tac-1 (occurs in centrosome) PMID:17666432
- lin-29: enables, IPI with mab-10 PMID:21862562
- ebax-1: enables, IPI with elc-1 PMID:24012004
- kbp-1: enables, IPI with knl-1 PMID:15371340
- csn-1: enables, IPI with csn-2 PMID:12781129; IPI with csn-2 PMID:14704431
- mes-6: enables, IPI with mes-2 PMID:11320248
- unc-11: enables, IPI with eya-1 PMID:14704431; IPI with eya-1 PMID:19123269; IPI with itsn-1 PMID:19123269; IPI with sorb-1 PMID:19447967; 4 more
- unc-89: enables, IPI with mel-26 PMID:22621901; IPI with cpna-1 PMID:23283987; IPI with unc-15 PMID:27009202
- F26E4.2: enables, IPI with vpr-1 PMID:14704431; IPI with vpr-1 PMID:19123269
- ubc-1: enables, IPI with rfp-1 PMID:11778048; IPI with rfp-1 PMID:14704431; IPI with rfp-1 PMID:14732404; IPI with rfp-1 PMID:19123269
- zwl-1: enables, IPI with spdl-1 PMID:18765790; IPI with czw-1, rod-1 PMID:18765790
- tag-250: enables, IPI with W09D6.5 PMID:19123269
- dss-1 (putative 26S proteasome complex subunit dss-1): enables, IPI with rpn-3 PMID:11559592; IPI with rpn-3 PMID:14704431
- nhr-49: enables, IPI with nhr-19 PMID:14704431; IPI with nhr-76 PMID:14704431; IPI with nhr-13 PMID:14704431; IPI with nhr-234 PMID:14704431; 14 more
- ina-1 (Integrin alpha ina-1): enables, IPI with pat-3 PMID:9247263
- F47G4.4: enables, IPI with mei-1 PMID:10809666; IPI with mei-1 PMID:14704431; IPI with mei-1 PMID:19123269
- sptf-2: enables, IPI with unc-37 PMID:19123269; IPI with unc-37 PMID:23791784
- unc-112: enables, IPI with pat-4 PMID:12015115; IPI with pat-6 PMID:12781130; IPI with pat-4 PMID:12781130; IPI with pat-4 PMID:22761445; 1 more
- rab-10: enables, IPI with ehbp-1 PMID:20573983; IPI with ehbp-1 PMID:22869721; IPI with amph-1 PMID:26393361; IPI with tbc-2 PMID:26393361
- skr-20: enables, IPI with fbxa-101 PMID:19123269; IPI with fbxa-167 PMID:19123269
- snpn-1: enables, IPI with dsbn-1 PMID:22916203
- skp-1: enables, IPI with cyn-12 PMID:19123269
- snx-6: enables, IPI with snx-1 PMID:21148288
- wbp-2: enables, IPI with wwp-1 PMID:14704431; IPI with wwp-1 PMID:19123269
- rpn-12: enables, IPI with nhr-6 PMID:11559592
- rnp-3: enables, IPI with mog-2 PMID:21504747
- cdt-1: enables, IPI with gmn-1 PMID:15811859; IPI with ddb-1 PMID:17145765; IPI with ubxn-3 PMID:26842564
- efl-1: enables, IPI with lin-35 PMID:11463372; IPI with dpl-1 PMID:11463372
- mog-1: enables, IPI with mog-4 PMID:12088146; IPI with mep-1 PMID:12088146
- pat-3: enables, IPI with unc-112 PMID:22761445; IPI with tns-1 PMID:31109965; IPI with ina-1 PMID:9247263
- fan-1: enables, IPI with smo-1 PMID:14704431; IPI with smo-1 PMID:19123269
- eri-3: enables, IPI with dcr-1 PMID:16439208; IPI with dcr-1 PMID:22179787
- nasp-1: enables, IPI with tra-4 PMID:17011494
- his-55: enables, IPI with hpl-2 PMID:23028351
- npp-3: enables, IPI with npp-1 PMID:16325795; IPI with npp-4 PMID:16325795; IPI with npp-11 PMID:16325795; IPI with npp-13 PMID:16325795
- xrep-4: enables, IPI with skr-1 PMID:19123269
- daf-18: enables, IPI with vab-1 PMID:19853560
- unc-50: enables, IPI with UniProtKB:P47102 PMID:17853888
- hrpc-1: enables, IPI with nhr-111 PMID:14704431; IPI with nhr-111 PMID:19123269
- hxk-1: enables, IPI with ZK829.7 PMID:14704431; IPI with ZK829.7 PMID:19123269
- nsf-1 (Vesicle-fusing ATPase): enables, IPI with pas-2 PMID:11559592; IPI with mig-5 PMID:14704431; IPI with mig-5 PMID:26780296
- magu-1: enables, IPI with vab-3 PMID:19447967; IPI with ZK1240.1 PMID:19447967; IPI with ztf-2 PMID:19447967; IPI with M57.1 PMID:19447967; 3 more
- tra-2: enables, IPI with fem-3 PMID:10364161; IPI with fem-3 PMID:11124807; IPI with tra-1 PMID:11124807; IPI with tra-1 PMID:11250902; 1 more
- nud-2: enables, IPI with lis-1 PMID:16996038; IPI with magu-4 PMID:19123269; IPI with unc-83 (occurs in nuclear envelope) PMID:20005871; IPI with unc-83 PMID:20005871
- atg-5: enables, IPI with atg-16.2 PMID:24185444; IPI with atg-16.1 PMID:24185444
- sax-3: enables, IPI with unc-34 PMID:12379860; IPI with ebax-1 PMID:24012004; IPI with syd-1 PMID:25876065
- cst-1: enables, IPI with rsf-1 PMID:23103556
- gst-19: enables, IPI with nhr-111 PMID:14704431; IPI with nhr-111 PMID:19123269
- abu-7: enables, IPI with par-3 PMID:21110867
- spd-2: enables, IPI with zyg-1 PMID:24980795; IPI with spd-5 PMID:25977552
- ced-10: enables, IPI with unc-73 PMID:12297102; IPI with swan-1 PMID:16980389; IPI with srgp-1 PMID:21170032; IPI with rin-1 PMID:23900541; 2 more
- bra-1: enables, IPI with gst-39 PMID:14704431
- tofu-4: enables, IPI with uad-2 PMID:41298378; IPI with prde-1 PMID:41298378
- emb-30: enables, IPI with pal-1 PMID:14704431
- famh-161: enables, IPI with uso-1 PMID:14704431; IPI with uso-1 PMID:19123269
- edc-3: enables, IPI with cgh-1 PMID:12445390; IPI with cgh-1 PMID:14704431; IPI with cgh-1 PMID:19123269
- sol-1: enables, IPI with glr-1 PMID:16418277; IPI with sol-2 PMID:22958824
- glr-1 (Glutamate receptor 1): enables, IPI with sol-1 PMID:16418277; IPI with cni-1 PMID:24094107
- gpr-1: enables, IPI with lin-5 PMID:12730122; IPI with gpa-16 PMID:16162648; IPI with kxd-1 PMID:19123269
- csn-3 (COP9 signalosome complex subunit 3): enables, IPI with csn-1, csn-2, csn-4, csn-6 PMID:12781129
- rps-21: enables, IPI with rpsa-1 PMID:14704431
- rab-3: enables, IPI with unc-10 PMID:18721860
- T11B7.1: enables, IPI with gkow-1 PMID:14704431; IPI with gkow-1 PMID:19123269; IPI with sorb-1 PMID:19447967; IPI with par-3 PMID:21110867; 1 more
- sem-4: enables, IPI with wdr-5.1 PMID:25124442
- gld-3: enables, IPI with gld-3 PMID:12239571; IPI with fbf-2 PMID:12431376; IPI with gld-2 PMID:15454534
- nhr-47: enables, IPI with nhr-17 PMID:19123269; IPI with nhr-17 PMID:23791784
- ftn-2: enables, IPI with ftn-1 PMID:14704431; IPI with ftn-1 PMID:19123269
- dct-1: enables, IPI with ced-9 PMID:11114722; IPI with ced-9 PMID:9824163; IPI with ced-3 PMID:9824163
- ife-3: enables, IPI with mxt-1 PMID:14704431; IPI with ifet-1 PMID:19123269; IPI with UniProtKB:Q22497 PMID:19123269; IPI with mxt-1 PMID:19123269; 4 more
- ZK829.7: enables, IPI with hxk-1 PMID:14704431; IPI with hxk-1 PMID:19123269
- lrp-1: enables, IPI with dab-1 PMID:14630941
- syx-16: enables, IPI with vps-45 PMID:17235359
- lst-4: enables, IPI with dyn-1 PMID:21148288; IPI with dyn-1 PMID:23549480
- ima-3: enables, IPI with UniProtKB:Q14974 PMID:11311162
- mog-3 (Pre-mRNA-splicing factor CWC25 homolog): enables, IPI with cir-1 PMID:20478293; IPI with mep-1 PMID:20478293; IPI with mep-1, cir-1 PMID:20478293
- cyn-4: enables, IPI with mep-1 PMID:15151984
- ztf-11: enables, IPI with lin-9 PMID:31386623; IPI with lin-52 PMID:31386623
- pat-4: enables, IPI with unc-112 PMID:12015115; IPI with pat-6 PMID:12781130; IPI with unc-112 PMID:12781130; IPI with unc-112 PMID:24692564
- ubxn-1: enables, IPI with cdc-48.1 PMID:14704431; IPI with cdc-48.1 PMID:19123269; IPI with cdc-48.1 PMID:20977550; IPI with cdc-48.2 PMID:20977550
- F23H11.4: enables, IPI with T04C9.1 PMID:19447967
- unc-59 (Septin): enables, IPI with unc-61 PMID:17599066
- ned-8: enables, IPI with dcn-1 PMID:15988528
- wnk-1 (Serine/threonine-protein kinase WNK): enables, IPI with gck-3 PMID:18049475
- lon-1: enables, IPI with crim-1 PMID:14704431
- mac-1: enables, IPI with ced-4 PMID:10101135; IPI with ced-9 PMID:10101135; IPI with ced-3 PMID:10101135; IPI with gsk-3 PMID:19123269
- icd-2 (Nascent polypeptide-associated complex subunit alpha): enables, IPI with UniProtKB:H2KZY3 PMID:14704431; IPI with icd-1 PMID:14704431; IPI with UniProtKB:H2KZY3 PMID:19123269; IPI with icd-1 PMID:19123269
- mps-3: enables, IPI with kvs-1 PMID:15799965
- hpl-1: enables, IPI with hpl-2 PMID:22083954
- C13F10.7: enables, IPI with ZK632.12 PMID:14704431; IPI with ZK632.12 PMID:19123269
- nfya-1 (Nuclear transcription factor Y subunit nfya-1): enables, IPI with mes-3 PMID:17574230
- rpy-1: enables, IPI with rabi-1 PMID:14704431; IPI with rabi-1 PMID:19123269
- mdt-21: enables, IPI with let-49 PMID:10611325
- par-6: enables, IPI with cdc-42 PMID:11412997; IPI with pkc-3 PMID:14704431; IPI with tra-4 PMID:14704431; IPI with pkc-3 PMID:16996049; 6 more
- sta-2: enables, IPI with mup-4 PMID:25692704
- mksr-1: enables, IPI with mksr-2 PMID:14704431; IPI with mksr-2 PMID:18337471; IPI with mksr-2 PMID:19123269
- pac-1: enables, IPI with picc-1 PMID:25938815
- F49E8.7: enables, IPI with icd-2 PMID:14704431; IPI with icd-2 PMID:19123269
- scrm-8: enables, IPI with F37C4.5 PMID:14704431; IPI with R02F2.5 PMID:14704431; IPI with R02F2.5 PMID:19123269
- cdc-48.2: enables, IPI with atx-3 PMID:14704431; IPI with atx-3 PMID:19123269; IPI with cdc-48.1 PMID:19123269; IPI with ufd-3, ubxn-3, ubxn-4, ubxn-5 PMID:20977550; 1 more
- gpa-16: enables, IPI with gpr-1 PMID:16162648; IPI with ric-8 PMID:16162648
- vps-33.1: enables, IPI with adk-1 PMID:14704431; IPI with spe-39 PMID:19109425
- mei-1: enables, IPI with mei-2 PMID:10809666; IPI with F47G4.4 PMID:10809666; IPI with F47G4.5 PMID:10809666; IPI with mel-26 PMID:14528312; 8 more
- vps-33.2 (Vacuolar protein sorting-associated protein 33B): enables, IPI with spe-39 PMID:19109425
- B0281.5: enables, IPI with cul-3 PMID:13679922
- C27B7.2: enables, IPI with oma-1 PMID:25261697
- npl-4.1: enables, IPI with ubxn-3, cdc-48.1, ufd-1 PMID:20977550
- arl-3: enables, IPI with unc-119 PMID:14704431; IPI with unc-119 PMID:19123269; IPI with pdl-1 PMID:19123269
- ctn-1: enables, IPI with dyb-1 PMID:22577143
- unc-115: enables, IPI with swan-1 PMID:16980389; IPI with rack-1 PMID:21124943
- M01F1.4: enables, IPI with spe-47 PMID:14704431
- kgb-1: enables, IPI with glh-3 PMID:12435362; IPI with glh-2 PMID:12435362; IPI with glh-4 PMID:12435362; IPI with fos-1 PMID:23437011
- tpxl-1: enables, IPI with air-1 PMID:14704431; IPI with air-1 PMID:17218259
- hif-1 (Hypoxia-inducible factor 1;PAS domain-containing protein): enables, IPI with aha-1 PMID:11427734; IPI with aha-1 PMID:19632181; IPI with aha-1 PMID:23791784
- gfat-1: enables, IPI with sax-7 PMID:26780296
- xpf-1: enables, IPI with ercc-1 PMID:23874210
- skr-2: enables, IPI with F54D5.9 PMID:12445390; IPI with let-756 PMID:16672054; IPI with fbxa-101 PMID:19123269; IPI with F54D5.9 PMID:19123269; 1 more
- hpl-2: enables, IPI with hpl-1 PMID:22083954; IPI with tdp-1 PMID:29760282
- tac-1: enables, IPI with zyg-9 (occurs in centrosome) PMID:12956950; IPI with zyg-9 (occurs in centrosome) PMID:12956951; IPI with zyg-9 (occurs in centrosome) PMID:12956952; IPI with ddl-1 PMID:14704431; 9 more
- jac-1: enables, IPI with hmr-1 (occurs in adherens junction) PMID:12847081; IPI with picc-1 PMID:25938815; IPI with hmr-1 (occurs in adherens junction) PMID:25938815
- brc-2: enables, IPI with rad-51 PMID:15798199; IPI with rfs-1 PMID:15798199; IPI with rad-51 PMID:16843491; IPI with rad-51 PMID:17483448
- tomm-20: enables, IPI with prx-19 PMID:14704431; IPI with prx-19 PMID:19123269
- daf-16 (Forkhead box protein O): enables, IPI with UniProtKB:P63101 PMID:11124266; IPI with akt-1 PMID:15068796; IPI with sgk-1 PMID:15068796; IPI with akt-2 PMID:15068796; 8 more
- szy-4: enables, IPI with abl-1 PMID:19447967; IPI with abl-1 PMID:23549480
- scrm-6: enables, IPI with scrm-1 PMID:14992718
- ubc-9: enables, IPI with smo-1 PMID:11731503; IPI with rad-51 PMID:11731503; IPI with rad-51 PMID:11778048; IPI with smo-1 PMID:14711411; 5 more
- sti-1 (Stress-induced-phosphoprotein 1): enables, IPI with hsp-1 PMID:19467242; IPI with hsp-90 PMID:19467242; IPI with hsp-1 PMID:19559711; IPI with hsp-90 PMID:19559711
- rba-1: enables, IPI with lin-53 PMID:17506990
- alp-1: enables, IPI with ZK1307.9 PMID:14704431; IPI with C09G1.4 PMID:14704431; IPI with magu-4 PMID:14704431; IPI with F53B3.3 PMID:14704431; 10 more
- phaf-1: enables, IPI with UniProtKB:G5EFF2 PMID:14704431; IPI with D2063.1 PMID:14704431; IPI with UniProtKB:G5EFF2 PMID:19123269; IPI with D2063.1 PMID:19123269
- stn-1: enables, IPI with dys-1 PMID:10561496; IPI with dyb-1 PMID:10561496; IPI with dyb-1 PMID:14499607; IPI with snf-6 PMID:15318222
- zip-3: enables, IPI with cebp-2 PMID:23661758; IPI with ces-2 PMID:23661758; IPI with cebp-2 PMID:23791784
- apy-1: enables, IPI with sgt-1 PMID:14704431; IPI with sgt-1 PMID:19123269
- zip-5: enables, IPI with jun-1 PMID:19123269; IPI with jun-1 PMID:23661758
- sas-6: enables, IPI with sas-5 PMID:15665853; IPI with sas-5 PMID:23064147
- B0303.7: enables, IPI with dyn-1 PMID:19123269; IPI with dyn-1 PMID:23549480
- apb-1: enables, IPI with ced-6 PMID:23696751
- mrpl-12: enables, IPI with Y47G6A.14 PMID:14704431; IPI with Y47G6A.14 PMID:19123269
- scrm-1: enables, IPI with cri-3 PMID:14704431; IPI with vet-6 PMID:14992718; IPI with daf-4 PMID:14992718; IPI with cri-3 PMID:14992718; 2 more
- bet-1: enables, IPI with siah-1 PMID:14704431
- atfs-1: enables, IPI with cebp-2 PMID:23661758
- ant-1.1: enables, IPI with ced-4, ced-9 PMID:19414600
- deb-1: enables, IPI with pxl-1 PMID:21633109; IPI with sorb-1 PMID:28978740
- dlc-1: enables, IPI with sao-1 PMID:14704431; IPI with spat-1 PMID:14704431; IPI with egal-1 PMID:14704431; IPI with sao-1 PMID:19123269; 4 more
- Y38C1AA.7: enables, IPI with snx-1 PMID:14704431; IPI with snx-1 PMID:19123269
- unc-76 (MitMem_reg domain-containing protein;UNC-76): enables, IPI with unc-69 PMID:16725058; IPI with unc-18 PMID:22451907
- snfc-5: enables, IPI with swsn-1 PMID:14992718
- plk-2: enables, IPI with mex-5 PMID:18199581; IPI with mex-6 PMID:18199581
- syg-2: enables, IPI with syg-1 PMID:21858180; IPI with syg-1 PMID:24485456
- blos-4: enables, IPI with glo-2 PMID:22916203
- dnc-2: enables, IPI with swsn-1 PMID:14992718; IPI with par-3 PMID:26780296
- rmh-1 (RecQ-mediated genome instability protein 1 homolog): enables, IPI with him-6 PMID:27011106; IPI with top-3A PMID:27011106; IPI with rmif-2 PMID:34252074
- ift-74 (Intraflagellar transport protein 74 homolog): enables, IPI with ift-81 PMID:17535250
- hmp-2: enables, IPI with hmr-1 PMID:10952315; IPI with hmp-1 PMID:11560894; IPI with apr-1 PMID:11560894; IPI with hmr-1 PMID:12023307; 2 more
- ebp-1: enables, IPI with rsa-2 PMID:19123269
- rsf-1: enables, IPI with cst-1 PMID:23103556; IPI with rab-39 PMID:23294242
- vab-9: enables, IPI with zyg-12 PMID:26780296
- sgk-1: enables, IPI with daf-16 PMID:15068796; IPI with akt-1 PMID:15068796; IPI with akt-2 PMID:15068796; IPI with daf-16 PMID:18358814
- sorf-1: enables, IPI with sorf-2 PMID:26783301; IPI with bec-1 PMID:26783301
- cat-4: enables, IPI with T07D4.2 PMID:14704431; IPI with cla-1 PMID:21110867
- sepa-1: enables, IPI with pgl-3 PMID:19167332; IPI with lgg-1 PMID:19167332
- F54D5.9: enables, IPI with skr-2 PMID:12445390; IPI with skr-2 PMID:19123269
- srlf-35 (SXP/RAL-2 family protein Ani s 5-like cation-binding domain-containing protein): enables, IPI with sgt-1 PMID:14704431; IPI with sgt-1 PMID:19123269
- F09C8.2: enables, IPI with T04C9.1 PMID:19447967; IPI with T04C9.1 PMID:23549480
- blmp-1: enables, IPI with dre-1 PMID:24613396; IPI with ldb-1 PMID:32417234; IPI with ham-3 PMID:32417234
- C39D10.7: enables, IPI with mpz-1 PMID:21110867
- dve-1: enables, IPI with lin-40 PMID:32789178
- F25H2.4: enables, IPI with emc-2 PMID:14704431; IPI with emc-2 PMID:19123269
- gpa-6: enables, IPI with lst-1 PMID:18629017
- mag-1: enables, IPI with rnp-4 PMID:14706697
- nrf-5 (Nose resistant to fluoxetine protein 5): enables, IPI with ttr-52 PMID:22727700
- vab-8: enables, IPI with unc-51 PMID:15539493
- fog-2: enables, IPI with gld-1 PMID:11076749; IPI with skr-1 PMID:19123269; IPI with skr-2 PMID:19123269
- mdl-1: enables, IPI with mxl-1 PMID:19632181; IPI with mxl-1 PMID:23791784; IPI with mxl-1 PMID:9764821
- mig-5: enables, IPI with pry-1 PMID:12023307; IPI with tac-1 PMID:14704431; IPI with C17E7.4 PMID:14704431; IPI with nsf-1 PMID:14704431; 11 more

GO term: protein binding
Binding to a protein.
Identifier: GO:0005515
Synonyms: protein amino acid binding
Parent terms: is a binding
Child terms with annotated genes: SNARE binding (50); G-protein alpha-subunit binding (8); p53 binding (4); dystroglycan binding (1); signaling receptor binding (166); calmodulin binding (36); lamin binding (3); beta-catenin binding (13); cytoskeletal protein binding (256); transcription factor binding (99); Wnt-protein binding (7); growth factor binding (1); enzyme binding (351); protein domain specific binding (50); cytokine binding (3); clathrin binding (13); cyclin binding (3); heat shock protein binding (34); translation initiation factor binding (8); G-protein beta-subunit binding (2); ubiquitin-like protein binding (28); GTPase activating protein binding (11); histone binding (35); identical protein binding (111); laminin binding (2); proteoglycan binding (3); phosphatidylinositol 3-kinase binding (1); transmembrane transporter binding (4); alpha-catenin binding (4); gamma-catenin binding (1); dynein light chain binding (3); dynein heavy chain binding (6); dynein intermediate chain binding (14); SMAD binding (10); protein dimerization activity (183); cell adhesion molecule binding (33); protein kinase A binding (6); protein-folding chaperone binding (33); phosphoprotein binding (5); misfolded protein binding (6); dynein light intermediate chain binding (6); translation elongation factor binding (1); proline-rich region binding (1); delta-catenin binding (1); 14-3-3 protein binding (2); hedgehog family protein binding (2); scaffold protein binding (3); cullin family protein binding (24); FBXO family protein binding (1); modification-dependent protein binding (20)
